GO term: G1 to G0 transition involved in cell differentiation
Species: Mus musculus
Database: Gene Ontology annotations
Description: A cell cycle arrest process that results in arrest during G1 phase, whereupon the cell enters G0 phase, in the context of cell differentiation.
Identifier: GO:0070315
Synonyms: G1/G0 transition involved in cell differentiation
Parent terms: is a G1 to G0 transition; part of cell differentiation
Aspect: biological process
Evidence codes: IDA direct assay; IMP mutant phenotype; ISO sequence orthology

Genes annotated directly (5):
- Capn3 (calpain 3): involved in, IDA PMID:20139084
- Cdk5r1 (cyclin dependent kinase 5, regulatory subunit 1): acts upstream of or within, IMP PMID:21566658
- Gata6 (GATA binding protein 6): acts upstream of or within negative effect, ISO
- Rnf112 (ring finger protein 112): acts upstream of or within, IMP (occurs in neuroblast (sensu Vertebrata)) PMID:21566658
- Zfp503 (zinc finger protein 503): involved in, IMP PMID:20735826; ISO
